FZR1
Homo sapiens, miEAA, miRTarBase mature

microRNAs (59):
- hsa-miR-1207-5p
- hsa-miR-1293
- hsa-miR-1976
- hsa-miR-214-3p
- hsa-miR-23a-5p
- hsa-miR-23b-5p
- hsa-miR-296-3p
- hsa-miR-29b-2-5p
- hsa-miR-34a-5p
- hsa-miR-34c-5p
- hsa-miR-3619-5p
- hsa-miR-363-5p
- hsa-miR-3714
- hsa-miR-3925-3p
- hsa-miR-4277
- hsa-miR-4279
- hsa-miR-4310
- hsa-miR-4328
- hsa-miR-4436b-3p
- hsa-miR-4468
- hsa-miR-4483
- hsa-miR-449a
- hsa-miR-449b-5p
- hsa-miR-4632-5p
- hsa-miR-4639-5p
- hsa-miR-4685-5p
- hsa-miR-4711-5p
- hsa-miR-4763-3p
- hsa-miR-4793-5p
- hsa-miR-5196-3p
- hsa-miR-541-3p
- hsa-miR-584-3p
- hsa-miR-605-3p
- hsa-miR-6510-5p
- hsa-miR-6512-3p
- hsa-miR-654-5p
- hsa-miR-6720-5p
- hsa-miR-6735-5p
- hsa-miR-6742-5p
- hsa-miR-6745
- hsa-miR-6748-5p
- hsa-miR-6756-5p
- hsa-miR-6766-5p
- hsa-miR-6769a-5p
- hsa-miR-6769b-5p
- hsa-miR-6808-5p
- hsa-miR-6814-5p
- hsa-miR-6823-5p
- hsa-miR-6837-5p
- hsa-miR-6849-3p
- hsa-miR-6879-5p
- hsa-miR-6893-5p
- hsa-miR-7157-5p
- hsa-miR-744-5p
- hsa-miR-761
- hsa-miR-766-3p
- hsa-miR-7843-5p
- hsa-miR-92a-2-5p
- hsa-miR-940
